Organism: Homo sapiens
Source: miEAA, miRPathDB Reactome mature

microRNAs (10):
hsa-miR-1-3p hsa-miR-1282 hsa-miR-302b-5p hsa-miR-302d-5p hsa-miR-320b hsa-miR-4760-3p hsa-miR-5004-3p hsa-miR-877-5p hsa-miR-93-5p hsa-miR-99a-3p

microRNA set: trans-Golgi Network Vesicle Budding
